Organism: Canis lupus familiaris
Source: Gene Ontology annotations
Aspect: cellular component
Evidence codes: IEA electronic annotation

Genes annotated directly (1):
- CTNNB1 (catenin beta 1): part of, IEA

GO term: Scrib-APC-beta-catenin complex
A protein complex that contains the Scribble protein (a cell polarity determinant), the tumor suppressor protein adenomatous polyposis coli (APC), and beta-catenin; may be involved in the control of cell proliferation.
Identifier: GO:0034750
Parent terms: is a protein-containing complex; part of cytoplasm
